Gene set: one cell arrest early emb WBPhenotype:0000040
Species: Caenorhabditis elegans
Database: WormEnrichr library RNAi Phenotypes WormBase 2018
Set type: genes associated with a phenotype

Genes (53):
- air-2 (Aurora/IPL1-related protein kinase 2)
- atad-3 (ATPase family AAA domain-containing protein 3)
- bir-1 (Chromosomal passenger complex protein bir-1)
- cdc-26 (Anaphase-promoting complex subunit CDC26)
- cdk-1 (Cyclin-dependent kinase 1)
- cul-2 (Cullin-2)
- cul-3 (Cullin family profile domain-containing protein;Cullin neddylation domain-containing protein;Cullin-3)
- cye-1 (G1/S-specific cyclin-E)
- dli-1 (Dynein light intermediate chain)
- emb-1 (Anaphase-promoting complex subunit emb-1)
- emb-27 (Cell division cycle protein 16 homolog)
- emb-30 (Abnormal embryogenesis protein 30)
- F54C8.1 (putative 3-hydroxyacyl-CoA dehydrogenase F54C8.1)
- fbxa-6 (F-box domain-containing protein)
- fzy-1 (WD repeat-containing protein fzy-1)
- gfat-1 (glutamine--fructose-6-phosphate transaminase (isomerizing))
- gfat-2 (glutamine--fructose-6-phosphate transaminase (isomerizing))
- ify-1 (Securin-like protein)
- K10D2.5 (uncharacterized protein)
- klp-15 (Kinesin motor domain-containing protein)
- klp-16 (Kinesin motor domain-containing protein)
- klp-17 (Kinesin motor domain-containing protein)
- klp-3 (Kinesin-like protein;Kinesin-like protein klp-3)
- let-70 (Ubiquitin-conjugating enzyme E2 2)
- mat-1 (Cell division cycle protein 27 homolog)
- mat-3 (Cell division cycle protein 23 homolog)
- memi-1 (MEiosis-to-MItosis transition associated)
- memi-2 (MEiosis-to-MItosis transition associated)
- memi-3 (MEiosis-to-MItosis transition associated)
- npr-30 (G-protein coupled receptors family 1 profile domain-containing protein)
- pas-3 (Proteasome subunit alpha type-4)
- pas-4 (Proteasome subunit alpha type-7)
- pas-5 (Proteasome subunit alpha type-5)
- pbs-4 (Proteasome subunit beta type-2)
- pbs-5 (Proteasome subunit pbs-5)
- pbs-7 (Proteasome subunit beta)
- perm-1 (Epimerase domain-containing protein)
- plk-1 (Serine/threonine-protein kinase plk-1)
- rbx-1 (RING-box protein 1)
- rfc-3 (Replication factor C subunit 3)
- rpn-1 (26S proteasome non-ATPase regulatory subunit 2)
- rpn-2 (26S proteasome non-ATPase regulatory subunit 1)
- rpn-3 (26S proteasome non-ATPase regulatory subunit 3)
- rpn-6.1 (putative 26S proteasome regulatory subunit rpn-6.1)
- rpn-7 (26S proteasome non-ATPase regulatory subunit 6)
- rpn-8 (26S proteasome non-ATPase regulatory subunit 7)
- rpt-2 (putative 26S proteasome regulatory subunit 4)
- rpt-5 (26S protease regulatory subunit 6A)
- rpt-6 (26S proteasome regulatory subunit 8)
- sep-1 (Separin homolog sep-1)
- spg-7 (AFG3-like protein spg-7)
- ubc-12 (NEDD8-conjugating enzyme ubc-12)
- use-1 (Vesicle transport protein USE1)
